# CDKN2A

Organism: Homo sapiens
Source: Harmonizome dataset Pathway Commons Protein-Protein Interactions
Set type: interacting protein
Association: protein-protein associations from low-throughput or high-throughput protein-protein interaction data
Measurement: association by data aggregation

cyclin-dependent kinase inhibitor 2A. This gene generates several transcript variants which differ in their first exons. At least three alternatively spliced variants encoding distinct proteins have been reported, two of which encode structurally related isoforms known to function as inhibitors of CDK4 kinase. The remaining transcript includes an alternate first exon located 20 Kb upstream of the remainder of the gene; this transcript contains an alternate open reading frame (ARF) that specifies a protein which is structurally unrelated to the products of the other variants. This ARF product functions as a stabilizer of the tumor suppressor protein p53 as it can interact with, and sequester, the E3 ubiquitin-protein ligase MDM2, a protein responsible for the degradation of p53. In spite of the structural and functional differences, the CDK inhibitor isoforms and the ARF product encoded by this gene, through the regulatory roles of CDK4 and p53 in cell cycle G1 progression, share a common functionality in cell cycle G1 control. This gene is frequently mutated or deleted in a wide variety of tumors, and is known to be an important tumor suppressor gene. [provided by RefSeq, Sep 2012] (NCBI Entrez Gene Database, 1029)

Genes (318):
RBM25, GLCCI1, RIN2, PPP1CB, CUL7, ACTA1, OGT, ATR, CCT3, HNRNPA1, TP63, KAT8, TUBGCP4, HIPK4, COLGALT1, MYL12A, FBXW8, LPCAT1, DYRK1B, MCC, RBX1, TUBA1C, SKP1, ACTG1, PRKDC,
AURKA, FN1, MAPK8, ARL2, H2BC26, FOXK1, HSPA8, COPS5, KPNB1, AKAP8, MDM4, ACTR3B, MCM6, PSMD1, GGA3, EP400, TCP11L1, SIPA1L1, CCND2, SIN3B, HSPA4, YWHAZ, TUBB3, SEH1L, GTF2B,
BMAL1, FAM117B, DCAF7, CCT8, LAMTOR3, E2F1, NPM1, YWHAG, PRKACA, ACTBL2, TROAP, ZNF875, TUBGCP3, FAM53C, NAA38, CDKN2D, SKI, RBL1, SMG5, MAPK10, GMNN, CDKN2AIP, TSPAN10, USP26, TUBB4B,
PSME3, HUWE1, KPNA2, ARFIP2, ACOT8, CDK4, ACSL3, ING1, CCT6A, TBCD, FTSJ1, CTBP2, CTSB, ENAH, CDKN1B, SNRPA, MTR, SNRPB, SMG7, UBA52, SAP30, SENP3, KAT5, MMRN1, PRKCA,
PTGES3, EIF1B, ACTN4, EIF3A, BRCA1, NUCLEOLIN, WRN, DDX3X, TRADD, ZNF510, PPP1R3F, IKBKB, DNAJA1, TUBB2A, EPHA3, EP300, MDM2, RB1, HNRNPU, LBR, EEF2, YWHAQ, MTA1, MCM5, CCT7,
TFDP2, COPS4, CDK6, ATAD3B, CCNG1, ZNF267, CLK2, SAP130, TRIP12, HNRNPA2B1, TUBGCP5, VHL, PFKP, CSTF2, XPO1, CDK13, A2M, AMY2A, MYC, TDRD7, NMT1, SUMO2, RABGAP1, E4F1, YTHDF2,
RACK1, CCND1, CDKN2C, PRKAR1A, SFXN2, TSPYL4, SIVA1, MTHFD2, TUBG1, PLOD3, RUVBL2, ARK2N, IFIT3, CDIPT, EGR1, DGCR8, TFDP1, WDR33, MZT2A, HNRNPH1, HIF1A, RPP38, TUBGCP6, USP7, WDR6,
NCKAP1, RBBP4, AKAP11, CCND3, PPM1G, CCNA2, KIAA0232, ACTB, TTLL12, NUP188, BRK1, TOP1, CDKN1A, OLA1, IFIT1, PRPF40A, RPL11, SP1, MSL3, RBL2, HNRNPUL1, CSNK2A2, RNF2, CCT2, USP11,
MCM10, SERTAD1, RFC1, HSPA9, TECR, PPP1CC, CCT5, LZTS2, TUBA1A, TP53BP1, BAG6, CUL9, COMMD1, PSMC3, NUDT16L1, ZNF460, RBBP7, ZNF420, DYNLL1, PCNA, RPS27A, ABCD3, CDKN2B, PIAS2, ZNF281,
CSNK2A1, SSR4, CRELD2, RNF169, TTF1, FKBP2, ZFP14, ATG5, RPL5, CCT4, UBC, NME1, DNAJA2, FAM117A, PIGR, MCM2, CDKL3, AFG3L2, PYCR3, YY1, NEDD8, TRAF1, NOP58, CREBBP, MTCH1,
BAG2, DAXX, LRCH4, MCM7, E2F2, CDC7, TRAP1, SDHA, GGA1, BRMS1, CDC45, ZNF33A, UBE2I, UCHL1, ORC5, C1QBP, HSP90AB1, HSP90AA1, ACLY, MYCN, SIPA1L2, CDK11A, HDAC1, GAPDH, PPP1R9B,
ZNF516, THBS1, SMARCA4, CDK5RAP3, SAP25, CDC6, USP28, E2F3, GRB2, DMBT1, CDC5L, TCP1, ARAF, TRABD, HNRNPC, EPB41, PDCD6, DDB1, HLA-B, SIPA1L3, TUBGCP2, GNL3, TDRD12, CCDC8, PLEKHA8,
DEAF1, TP53, YME1L1, UBE2A, CUL2, ING4, SIN3A, SLC4A1, ZC3HAV1, TUBB, IKBKE, DNAJA4, PML, NMI, UBE4B, CSNK2B, ATP1A1, ORC4

Link: http://www.ncbi.nlm.nih.gov/gene/1029
